Gene set: MP_ABNORMAL_TRIGLYCERIDE_LIPASE_ACTIVITY
Species: Mus musculus
Database: MSigDB 2026.2.Mm, Mammalian Phenotype Ontology
Description: anomaly in the ability to catalyze the reaction: triacylglycerol + H2O = diacylglycerol + a fatty acid anion
Exact source: MP:0011580

Members (11):
Abhd12, Abhd5, Angptl3, Angptl4, Angptl8, Cebpb, G0s2, Galnt2, Gm15441, Lmf1, Lpin1
